Organism: Homo sapiens
Source: miEAA, NPInter mature

microRNAs (6):
- hsa-miR-216a-3p
- hsa-miR-548d-3p
- hsa-miR-548c-3p
- hsa-miR-1912-3p
- hsa-miR-154-3p
- hsa-miR-324-3p

microRNA set: STXBP4
